Organism: Homo sapiens
Source: Enrichr library Rare Diseases AutoRIF Gene Lists
Set type: genes associated with a disease
Resource: https://amp.pharm.mssm.edu/geneshot/

Genes (26):
- PLP1 (proteolipid protein 1)
- RBX1 (ring-box 1)
- PHYH (phytanoyl-CoA 2-hydroxylase)
- PEX12 (peroxisomal biogenesis factor 12)
- PEX7 (peroxisomal biogenesis factor 7)
- PEX10 (peroxisomal biogenesis factor 10)
- COL11A1 (collagen type XI alpha 1 chain)
- GNPAT (glyceronephosphate O-acyltransferase)
- TYR (tyrosinase)
- PEX6 (peroxisomal biogenesis factor 6)
- DDB1 (damage specific DNA binding protein 1)
- FAR1 (fatty acyl-CoA reductase 1)
- LBP (lipopolysaccharide binding protein)
- CUL4A (cullin 4A)
- PTS (6-pyruvoyltetrahydropterin synthase)
- PEX1 (peroxisomal biogenesis factor 1)
- GSK3B (glycogen synthase kinase 3 beta)
- PEX2 (peroxisomal biogenesis factor 2)
- PEX5L (peroxisomal biogenesis factor 5 like)
- CD46 (CD46 molecule)
- AGPS (alkylglycerone phosphate synthase)
- AHNAK (AHNAK nucleoprotein)
- PEX5 (peroxisomal biogenesis factor 5)
- PHEX (phosphate regulating endopeptidase X-linked)
- DBP (D-box binding PAR bZIP transcription factor)
- LTB (lymphotoxin beta)

Gene list: Rhizomelic chondrodysplasia punctata type 1
